L-cystine L-cysteine-lyase (deaminating) activity
Arabidopsis thaliana, Gene Ontology annotations

Catalysis of the reaction: L-cystine + H2O = S-sulfanyl-L-cysteine + pyruvate + NH4+.

Identifier: GO:0044540
Parent terms: is a carbon-sulfur lyase activity
Aspect: molecular function
Evidence codes: EXP inferred from experiment; IEA electronic annotation

Genes annotated directly (1):
- CORI3 (Tyrosine transaminase family protein): enables, EXP PMID:12525491; IEA
